microRNA set: clathrin complex
Species: Homo sapiens
Database: miEAA, miRPathDB GO Cellular component mature

microRNAs (1):
hsa-miR-155-5p
